Organism: Homo sapiens
Source: Rat Genome Database disease ontology annotations
Evidence codes: EXP inferred from experiment; IAGP association of genotype and phenotype; ISS sequence or structural similarity

Genes annotated directly (1):
- COCH (cochlin): EXP from CTD; IAGP from ClinVar; IAGP from OMIM; 3 more

Disease: autosomal dominant nonsyndromic deafness 9
An autosomal dominant nonsyndromic deafness that is characterized by postlingual onset in the second decade with high frequency progressive hearing loss and has material basis in mutation in the COCH gene on chromosome 14q12.
Identifier: DOID:0110593
Synonyms: autosomal dominant deafness 9; AUTOSOMAL DOMINANT NONSYNDROMIC HEARING LOSS 9; DFNA9
Parent terms: is a autosomal dominant nonsyndromic deafness
